# Valsartan Action Pathway

Organism: Homo sapiens
Source: SMPDB, Enrichment Map gene sets

Genes (7):
- REN (renin)
- AGT (angiotensinogen)
- GNG2 (G protein subunit gamma 2)
- ACE (angiotensin I converting enzyme)
- GNAQ (G protein subunit alpha q)
- AGTR1 (angiotensin II receptor type 1)
- GNB1 (G protein subunit beta 1)

Identifier: SMP0000165
